microRNA set: Srp72
Species: Mus musculus
Database: miEAA, miRTarBase mature

microRNAs (9):
- mmu-miR-15a-5p
- mmu-miR-329-3p
- mmu-miR-3473d
- mmu-miR-34b-5p
- mmu-miR-362-3p
- mmu-miR-466f
- mmu-miR-466f-5p
- mmu-miR-466i-3p
- mmu-miR-674-5p
